Gene set: Retinal Dysplasia
Species: Homo sapiens
Database: Harmonizome dataset DisGeNET Gene-Disease Associations
Description: The presence of developmental dysplasia of the retina. (Human Phenotype Ontology, HP_0007973)
Link: https://www.disgenet.org/browser/0/1/0/C0035313
Set type: disease
Association: gene-disease associations curated from genetic association studies
Measurement: genetic association by data aggregation from genome-wide association and other genetic association studies

Genes (36):
- FKTN (fukutin)
- POMT1 (protein O-mannosyltransferase 1)
- SLBP (stem-loop histone mRNA binding protein)
- LARGE1 (LARGE xylosyl- and glucuronyltransferase 1)
- ATF6 (activating transcription factor 6)
- POMGNT1 (protein O-linked mannose N-acetylglucosaminyltransferase 1 (beta 1,2-))
- FKRP (fukutin related protein)
- RXYLT1 (ribitol xylosyltransferase 1)
- POMT2 (protein O-mannosyltransferase 2)
- COL2A1 (collagen type II alpha 1 chain)
- KIF11 (kinesin family member 11)
- DAG1 (dystroglycan 1)
- B3GALNT2 (beta-1,3-N-acetylgalactosaminyltransferase 2)
- FZD4 (frizzled class receptor 4)
- PTPRC (protein tyrosine phosphatase receptor type C)
- NDUFB11 (NADH:ubiquinone oxidoreductase subunit B11)
- NDP (norrin cystine knot growth factor NDP)
- CKM (creatine kinase, M-type)
- FOXE3 (forkhead box E3)
- CLTA (clathrin light chain A)
- MPDZ (multiple PDZ domain crumbs cell polarity complex component)
- NR2E3 (nuclear receptor subfamily 2 group E member 3)
- POMGNT2 (protein O-linked mannose N-acetylglucosaminyltransferase 2 (beta 1,4-))
- TSPAN12 (tetraspanin 12)
- COX7B (cytochrome c oxidase subunit 7B)
- COL4A1 (collagen type IV alpha 1 chain)
- GUCY2D (guanylate cyclase 2D, retinal)
- CRPPA (CDP-L-ribitol pyrophosphorylase A)
- LEP (leptin)
- PRSS23 (serine protease 23)
- HCCS (holocytochrome c synthase)
- PDE6D (phosphodiesterase 6D)
- POMK (protein O-mannose kinase)
- FLNB (filamin B)
- B3GNT1
- VEGFA (vascular endothelial growth factor A)
